# JADE2

Organism: Homo sapiens
Source: miEAA, miRTarBase mature

microRNAs (52):
hsa-miR-1207-5p, hsa-miR-1286, hsa-miR-1302, hsa-miR-1908-5p, hsa-miR-193b-5p, hsa-miR-2682-5p, hsa-miR-30a-5p, hsa-miR-30b-5p, hsa-miR-30c-5p, hsa-miR-30d-5p, hsa-miR-30e-5p, hsa-miR-3122, hsa-miR-3154, hsa-miR-3170, hsa-miR-3179, hsa-miR-3191-3p, hsa-miR-34b-5p, hsa-miR-3714, hsa-miR-3913-5p, hsa-miR-4298, hsa-miR-4425, hsa-miR-4435, hsa-miR-4463, hsa-miR-449c-5p, hsa-miR-4525,
hsa-miR-4655-5p, hsa-miR-4676-5p, hsa-miR-4716-3p, hsa-miR-4736, hsa-miR-4761-3p, hsa-miR-4763-3p, hsa-miR-5010-5p, hsa-miR-545-5p, hsa-miR-548an, hsa-miR-575, hsa-miR-663a, hsa-miR-663b, hsa-miR-6770-5p, hsa-miR-6787-5p, hsa-miR-6794-5p, hsa-miR-6795-5p, hsa-miR-6808-5p, hsa-miR-6855-5p, hsa-miR-6858-3p, hsa-miR-6887-5p, hsa-miR-6893-5p, hsa-miR-7108-5p, hsa-miR-7150, hsa-miR-7155-5p, hsa-miR-873-3p,
hsa-miR-92a-1-5p, hsa-miR-940
